# Lung_Hsu07_85genes

Organism: Homo sapiens
Source: GeneSigDB
Tissue: Lung
Study organism: Human
Platform: affy_U133A
Source paper: PMID 17906199, SuppTable21

Supplementary Table 2. Pemetrexed Gene List 

Genes (78):
ABCC6 ACTN1 ADAM17 AHCY ANXA4 ART1 ATP1A1 ATP6V1D BSCL2 BUB1B CALD1 CBFA2T3 DENND2B DNAJB6 EZH1 FABP5 FBXO28 FEZ1 FRYL GPC3 GRB14 GYPC H3-3B HIRIP3 HLA-DMA
HMGCR HOXA10 HOXA4 HOXB13 ICAM2 IGHG1 INHBB IRAK1 ITGA1 ITIH2 JTB KCTD2 KSR1 MAGED2 MAP4 MCAM MEF2D MFAP1 MGST3 NCOA1 NPTN NTRK2 PPFIA3 PRAF2 PRCC
PRPSAP2 PSMB9 PSMD4 PXDC1 RAC1 RBBP4 RBM4 REV3L RIOK3 RPL22 RPS18 RPS27 RPS6KA2 SEC61G SLC16A3 SLC1A4 SRM SSX5 SULT1A2 TCEAL4 TFAM TGM2 TNFAIP1 TPP2 UBR2
UQCRC2 VAPB VTN
